GO term: L-histidine transmembrane transporter activity
Species: Homo sapiens
Database: Gene Ontology annotations
Description: Enables the transfer of L-histidine from one side of a membrane to the other. L-histidine is 2-amino-3-(1H-imidazol-4-yl)propanoic acid.
Identifier: GO:0005290
Parent terms: is a aromatic amino acid transmembrane transporter activity; is a basic amino acid transmembrane transporter activity; is a L-amino acid transmembrane transporter activity; is a azole transmembrane transporter activity
Child terms with annotated genes: L-histidine, sodium:proton antiporter activity (1)
Aspect: molecular function
Evidence codes: IBA biological aspect of ancestor; IDA direct assay; IEA electronic annotation; IMP mutant phenotype; ISS sequence or structural similarity

Genes annotated directly (5):
- SLC15A4 (solute carrier family 15 member 4): enables, IDA PMID:25238095; IDA PMID:29224352; IBA; IEA
- SLC38A3 (solute carrier family 38 member 3): enables, IDA PMID:10823827; IBA; IEA
- SLC66A1 (solute carrier family 66 member 1): enables, IDA PMID:34344826; IBA
- SLC7A1 (solute carrier family 7 member 1): enables, IDA (has target start location external side of plasma membrane; has target end location cytoplasmic side of plasma membrane; part of L-histidine import across plasma membrane) PMID:11591158
- SLC38A5 (solute carrier family 38 member 5): enables, IMP PMID:11243884; ISS
